# TG(16:1(9Z)/18:1(11Z)/20:5(5Z,8Z,11Z,14Z,17Z))

Organism: Homo sapiens
Source: Harmonizome dataset HMDB Metabolites of Enzymes
Set type: metabolite
Association: protein-metabolite associations by manual literature curation
Measurement: association by literature curation

Genes (34):
- APOA1 (apolipoprotein A1)
- APOA4 (apolipoprotein A4)
- APOA5 (apolipoprotein A5)
- APOB (apolipoprotein B)
- APOC3 (apolipoprotein C3)
- APOE (apolipoprotein E)
- CD36 (CD36 molecule (CD36 blood group))
- CEL (carboxyl ester lipase)
- CES1 (carboxylesterase 1)
- CETP (cholesteryl ester transfer protein)
- CPT1A (carnitine palmitoyltransferase 1A)
- CPT1B (carnitine palmitoyltransferase 1B)
- CPT2 (carnitine palmitoyltransferase 2)
- DGAT1 (diacylglycerol O-acyltransferase 1)
- DGAT2 (diacylglycerol O-acyltransferase 2)
- LIPA (lipase A, lysosomal acid type)
- LIPC (lipase C, hepatic type)
- LIPE (lipase E, hormone sensitive type)
- LIPF (lipase F, gastric type)
- LIPG (lipase G, endothelial type)
- LPL (lipoprotein lipase)
- MGLL (monoglyceride lipase)
- MOGAT1 (monoacylglycerol O-acyltransferase 1)
- MOGAT2 (monoacylglycerol O-acyltransferase 2)
- MOGAT3 (monoacylglycerol O-acyltransferase 3)
- MTTP (microsomal triglyceride transfer protein)
- P4HB (prolyl 4-hydroxylase subunit beta)
- PLB1 (phospholipase B1)
- PNLIP (pancreatic lipase)
- PNLIPRP1 (pancreatic lipase related protein 1)
- PNLIPRP2 (pancreatic lipase related protein 2 (gene/pseudogene))
- PNPLA3 (patatin like domain 3, 1-acylglycerol-3-phosphate O-acyltransferase)
- PNPLA4 (patatin like domain 4, phospholipase and triacylglycerol lipase)
- SLC27A1 (solute carrier family 27 member 1)

Link: http://www.hmdb.ca/metabolites/HMDB48629
